hemoglobin binding
Sus scrofa, Gene Ontology annotations

Binding to hemoglobin, an oxygen carrying, conjugated protein containing four heme groups and globin.

Identifier: GO:0030492
Synonyms: haemoglobin binding
Parent terms: is a protein binding
Child terms with annotated genes: hemoglobin alpha binding (5)
Aspect: molecular function
Evidence codes: IEA electronic annotation

Genes annotated directly (3):
- AHSP (alpha hemoglobin stabilizing protein): enables, IEA
- HP (haptoglobin): enables, IEA
- SLC4A1 (solute carrier family 4 member 1): enables, IEA

Further genes annotated to more specific terms (5):
P04246 A0A287BS91 HBE1 HBB F1RII5
